# congenital structural myopathy

Organism: Homo sapiens
Source: Alliance of Genome Resources disease annotations
Evidence codes: IAGP association of genotype and phenotype; IDA direct assay; IEA electronic annotation

A myopathy that is characterized by hypotonia, muscle weakness, and delayed development of motor skills.

Associated genes (6):
- ACTB (actin beta): implicated via orthology, IEA based on Act88F (Dme)
- ACTG1 (actin gamma 1): implicated via orthology, IEA based on Act88F (Dme)
- ANKRD1 (ankyrin repeat domain 1): implicated, IDA PMID:14516314
- COL6A2 (collagen type VI alpha 2 chain): implicated, IAGP
- MTM1 (myotubularin 1): implicated, IAGP PMID:8640223
- MYF6 (myogenic factor 6): implicated, IAGP PMID:11053684

Further genes annotated to more specific terms (44):
AMPH, BAG3, BIN1, BIN2, CAV3, CCDC78, CRYAA, CRYAB, DES, DNM2, FLNA, FLNB, FLNC, GFER, HSPB1, HSPB2, HSPB6, HSPB8, KLHL31, KY, LDB3, MAP3K20, MTMR1, MTMR14, MTMR2,
MTMR3, MTMR4, MTMR6, MTMR7, MTMR8, MTMR9, MX1, MX2, MYL2, MYOT, PDLIM5, PDLIM7, PLN, PYROXD1, RYR1, SPEG, SVIL, TTN, UNC45B

Identifier: DOID:422
Synonyms: congenital fiber type disproportion myopathy; congenital non progressive myopathies; congenital non-progressive myopathy; congenital structural myopathies
Parent terms: is a physical disorder; is a congenital myopathy; is a Developmental Disease
Child terms with annotated genes: myofibrillar myopathy (21); congenital myopathy 1B (1); distal myopathy Tateyama type (1); autosomal recessive centronuclear myopathy (6); centronuclear myopathy 2 (3); centronuclear myopathy 1 (4); centronuclear myopathy 4 (1); centronuclear myopathy X-linked (9); centronuclear myopathy (22)
